Compound: GSK1034945A
Species: Homo sapiens
Database: Probes & Drugs

Targets (30):
- AAK1 (AP2 associated kinase 1): inhibitor; biochemical pActivity 6.71
- AURKA (aurora kinase A): biochemical pActivity 6.4
- AURKB (aurora kinase B): biochemical pActivity 5.48
- BMP2K (BMP2 inducible kinase): inhibitor; biochemical pActivity 6.71
- CDC7 (cell division cycle 7): inhibitor; biochemical pActivity 5.85
- CDK2 (cyclin dependent kinase 2): biochemical pActivity 6.55
- CDK6 (cyclin dependent kinase 6): inhibitor; biochemical pActivity 5.67
- CHUK (component of inhibitor of nuclear factor kappa B kinase complex): biochemical pActivity 7.0
- CLK1 (CDC like kinase 1): inhibitor; biochemical pActivity 7.45
- CLK4 (CDC like kinase 4): inhibitor; biochemical pActivity 7.6
- DYRK1A (dual specificity tyrosine phosphorylation regulated kinase 1A): inhibitor; biochemical pActivity 6.93
- JAK3 (Janus kinase 3): biochemical pActivity 6.0
- KDR (kinase insert domain receptor): biochemical pActivity 6.08
- MAP3K5 (mitogen-activated protein kinase kinase kinase 5): biochemical pActivity 5.25
- MARK2 (microtubule affinity regulating kinase 2): inhibitor; biochemical pActivity 5.84
- MARK3 (microtubule affinity regulating kinase 3): inhibitor; biochemical pActivity 5.98
- MARK4 (microtubule affinity regulating kinase 4): inhibitor; biochemical pActivity 5.75
- MELK (maternal embryonic leucine zipper kinase): inhibitor; biochemical pActivity 6.08
- MYLK3 (myosin light chain kinase 3): inhibitor; biochemical pActivity 7.18
- PDPK1 (3-phosphoinositide dependent protein kinase 1): biochemical pActivity 6.42
- PRKCI (protein kinase C iota): inhibitor; biochemical pActivity 5.91
- PRKCZ (protein kinase C zeta): inhibitor; biochemical pActivity 5.74
- PRKD2 (protein kinase D2): inhibitor; biochemical pActivity 5.69
- PRKX (protein kinase cAMP-dependent X-linked catalytic subunit): inhibitor; biochemical pActivity 5.98
- ROCK1 (Rho associated coiled-coil containing protein kinase 1): biochemical pActivity 5.8
- RPS6KB1 (ribosomal protein S6 kinase B1): biochemical pActivity 5.2
- STK10 (serine/threonine kinase 10): inhibitor; biochemical pActivity 5.95
- SYK (spleen associated tyrosine kinase): biochemical pActivity 5.4
- TGFBR1 (transforming growth factor beta receptor 1): biochemical pActivity 5.8
- TP53RK (TP53 regulating kinase): inhibitor; biochemical pActivity 5.81
